Cell type: Airway goblet cells
Species: Mus musculus
Database: PanglaoDB
Organ: Lungs
Germ layer: Mesoderm

Canonical markers (10):
- Muc20 (mucin 20)
- Spdef (SAM pointed domain containing ets transcription factor)
- Muc4 (mucin 4)
- Muc16 (mucin 16)
- Muc5b (mucin 5, subtype B, tracheobronchial)
- Galnt6 (polypeptide N-acetylgalactosaminyltransferase 6)
- Galnt5 (polypeptide N-acetylgalactosaminyltransferase 5)
- Dusp4 (dual specificity phosphatase 4)
- Scgb3a1 (secretoglobin, family 3A, member 1)
- Muc5ac (mucin 5, subtypes A and C, tracheobronchial/gastric)

Other markers (20):
Agr2, Aqp5, Cbr2, Ceacam1, Dcpp1, Dcpp2, Dcpp3, Dmbt1, Fxyd3, Ggh, Golph3, Gp2, Lipf, Ltf, Msln, Pigr, Qsox1, Sec23b, Tff2, Wfdc18
